# Gluconeogenesis

Organism: Rattus norvegicus
Source: SMPDB, Enrichment Map gene sets
Note: members projected from human orthologs

Genes (14):
Eno1, Tpi1l2, Aldoa, Slc25a11, Pck1, Gpi, Fbp1, Mpc1, Galm, Pank4, Pgam2, Mdh2, Hk2, G6pc1

Identifier: SMP0087318
